Organism: Aspergillus nidulans FGSC A4
Source: Gene Ontology annotations
Aspect: molecular function
Evidence codes: IBA biological aspect of ancestor; IDA direct assay; IEA electronic annotation

Genes annotated directly (1):
- aah1: enables, IDA PMID:14643670; IBA; IEA

GO term: adenine deaminase activity
Catalysis of the reaction: adenine + H+ + H2O = hypoxanthine + NH4+.
Identifier: GO:0000034
Parent terms: is a hydrolase activity, acting on carbon-nitrogen (but not peptide) bonds, in cyclic amidines; is a deaminase activity
